detection of mechanical stimulus involved in sensory perception of pain (GO:0050966)
Mus musculus, miEAA, GO Annotations indirect mature

microRNAs (70):
- mmu-miR-339-5p
- mmu-miR-216b-5p
- mmu-miR-216a-5p
- mmu-miR-296-3p
- mmu-miR-29b-3p
- mmu-miR-7b-5p
- mmu-miR-669n
- mmu-miR-377-3p
- mmu-miR-654-3p
- mmu-miR-30e-5p
- mmu-miR-124-3p
- mmu-miR-466b-3p
- mmu-miR-211-5p
- mmu-miR-669c-3p
- mmu-miR-466p-3p
- mmu-miR-1195
- mmu-miR-29c-3p
- mmu-let-7b-5p
- mmu-miR-15a-5p
- mmu-miR-466m-3p
- mmu-miR-351-5p
- mmu-miR-29a-3p
- mmu-miR-301b-3p
- mmu-miR-3089-5p
- mmu-miR-125b-5p
- mmu-miR-340-5p
- mmu-let-7e-5p
- mmu-miR-467f
- mmu-miR-362-5p
- mmu-miR-17-5p
- mmu-miR-195a-5p
- mmu-miR-298-5p
- mmu-miR-210-3p
- mmu-miR-466q
- mmu-miR-3097-5p
- mmu-miR-3970
- mmu-miR-684
- mmu-miR-27b-3p
- mmu-miR-3473c
- mmu-miR-19a-3p
- mmu-miR-34b-5p
- mmu-miR-669c-5p
- mmu-miR-24-3p
- mmu-miR-140-5p
- mmu-miR-425-5p
- mmu-miR-466f-3p
- mmu-miR-149-5p
- mmu-miR-182-5p
- mmu-miR-362-3p
- mmu-miR-329-3p
- mmu-miR-343
- mmu-miR-297a-5p
- mmu-miR-129-5p
- mmu-miR-3093-5p
- mmu-miR-1b-5p
- mmu-miR-203-3p
- mmu-miR-672-3p
- mmu-miR-9-5p
- mmu-miR-760-5p
- mmu-miR-874-3p
- mmu-miR-204-5p
- mmu-miR-223-3p
- mmu-miR-466i-3p
- mmu-miR-27a-3p
- mmu-miR-17-3p
- mmu-miR-186-5p
- mmu-miR-466c-3p
- mmu-miR-328-3p
- mmu-miR-150-5p
- mmu-miR-466o-3p
